abnormal intersomitic artery morphology
Mus musculus, Mouse Genome Informatics, Mammalian Phenotype annotations of single-gene genotypes

any structural anomaly of the small branching sprouts of the dorsal aorta that grow across the medial surface of the somite, turn right angles to grow over that surface and then fuse with other sprouts and form the vertebral arteries adjacent to the neural tube; the intersomitic arteries supply the body wall and persist in the adult as the posterior intercostal, subcostal and the lumbar arteries

Identifier: MP:0010662
Synonyms: abnormal intersegmental artery morphology; abnormal somitic artery morphology
Parent terms: is a abnormal artery development; is a abnormal intersomitic vessel morphology

Genes whose perturbation gives this phenotype (5):
- Krit1 (KRIT1, ankyrin repeat containing): Krit1<tm1Dmar>/Krit1<tm1Dmar> PMID:14993192
- Rasa1 (RAS p21 protein activator 1): Rasa1<tm2.1Pdk>/Rasa1<tm2.1Pdk> PMID:25283357
- Tbx6 (T-box 6): Tbx6<tm1Pa>/Tbx6<tm1Pa> PMID:9490412
- Apela (apelin receptor early endogenous ligand): Apela<tm1.2Brre>/Apela<tm1.2Brre> PMID:28663440
- Nkx2-5 (NK2 homeobox 5): Nkx2-5<tm1Siz>/Nkx2-5<tm1Siz> PMID:10021345
